Gene set: PMC8767007-Table 1.XLSX-DOWN CVD-GSE141512
Species: Homo sapiens
Database: Enrichr library Rummagene signatures
Study: PMC8767007, GSE141512
Set type: gene sets mined from supplementary tables of open-access papers
Resource: https://rummagene.com/

Labelled down (47):
KIR3DL3 GZMH KLRD1 CEP78 KIR2DP1 PTCH1 KLRC1 PRKACB KIR2DL1 KIR2DS5 KIR3DS1 LAX1 SYTL2 KIR2DL3 KIR2DS2 KIR2DS4 GSTM3 NOG MSH2 GZMB ADGRG1 KLRC4 KLRB1 KIR3DP1 RORA
KIR2DL4 MYBL1 NKG7 PTPN4 ENPP4 PDGFD KIR2DS1 TLR3 IFNG SLC38A1 KIR2DL2 TGFBR3 DGKE KIR2DS3 PRF1 SLC12A2 KIR2DL5A KIR3DL1 KIR3DL2 FCRL3 KIR2DL5B FCRL5
